Organism: Homo sapiens
Source: Harmonizome dataset Rummagene Transcription Factor Associations 2026
Set type: transcription factor
Association: gene-transcription factor associations from automated text-mining of biomedical literature
Measurement: association by text-mining

Genes (10):
GATA3, MEF2A, HINFP, HOXA5, MAX, NFKB1, NFIC, GATA2, FOXC1, FOXF2

Gene set: PMC12826203-medi-105-e47228-s001.pdf-294-FOXA1_FOXA1
Study: PMC12826203
